microRNA set: GO0035426 extracellular matrix cell signaling
Species: Mus musculus
Database: miEAA, miRWalk GO mature

microRNAs (2):
mmu-miR-184-3p mmu-miR-31-5p
